GBR 12909 dihydrochloride
Homo sapiens, DSigDB

Evidence: ChEMBL activity

Targets (2):
- GMNN (geminin DNA replication inhibitor): Potency 12589.3 nM
- MPHOSPH8 (M-phase phosphoprotein 8): Potency 15848.9 nM
